# Craniotubular dysplasia, Ikegawa type

Organism: Homo sapiens
Source: Orphanet rare diseases and associated genes

Associated genes (1):
- TMEM53 (transmembrane protein 53): disease-causing germline mutation(s), PMID:33824347 PMID:41408477

Identifier: ORPHA:728902
Parent terms: is a Primary bone dysplasia with increased bone density
